Organism: Mus musculus
Source: Enrichr library MGI Mammalian Phenotype 2017
Set type: genes associated with a phenotype

Genes (15):
Cd44 Csf1r Foxn1 Ifng Il2 Il4ra Lyn Nfil3 Nfkbia Serpina6 SERPINB1 Sh3bp2 Slc33a1 Slc6a14 Socs2

Gene set: MP:0010210 abnormal circulating cytokine level
